Organism: Homo sapiens
Source: Enrichr library Rummagene transcription factors
Set type: gene sets mined from supplementary tables of open-access papers
Resource: https://rummagene.com/

Genes (11):
- ZNF8 (zinc finger protein 8)
- ZNF670 (zinc finger protein 670)
- ZNF445 (zinc finger protein 445)
- ZNF429 (zinc finger protein 429)
- ZNF235 (zinc finger protein 235)
- ZNF274 (zinc finger protein 274)
- ZNF136 (zinc finger protein 136)
- ZNF880 (zinc finger protein 880)
- ZNF689 (zinc finger protein 689)
- ZNF383 (zinc finger protein 383)
- ZNF124 (zinc finger protein 124)

Gene list: PMC10298087-ijms-24-09830.pdf-0-ZNF7 ZNF7
Study: PMC10298087
